Organism: Homo sapiens
Source: DisGeNET, all sources
Class: Disease or Syndrome

Score 0.3 or more (78):
DNASE1, FCGR2B, PDCD1, TREX1, PTPN22, BLK, C4A, CTLA4, ETS1, HLA-DRB1, IL10, IRF5, ITGAM, STAT4, TNFAIP3, TNIP1, BANK1, IFIH1, CR2, C1QA, PXK, JAZF1, RASGRP1, C4B, TNFSF4,
PRDM1, DEF6, FCGR2A, HLA-DQA1, IRAK1, MECP2, SPP1, UBE2L3, DNASE1L3, PHRF1, C2, SLC15A4, BLTP3A, C1R, CLEC16A, RASGRP3, KIAA0319L, FAS, CFB, C1S, CAT, CRP, FCGR3B, IL4, IL6,
PRL, TLR5, IL21, ATG5, IKZF1, NCF1, CLU, CD226, IL12B, IL21R, IRAK4, DNASE2, IKZF3, C1QB, CSK, LYN, PTGS2, ANXA3, SIGLEC6, TCF7, P2RY12, CD40LG, RO60, TERT, SYNGR1,
SH2B3, TLR7, PCNX3

Score 0.1 to 0.3 (340):
TNFRSF13B, CYBB, CDKN1A, JAK1, PTPRC, SNRPD1, JUNB, PPARG, TIMD4, GADD45A, LBR, INPP5D, MAN2A1, BECN1, RUBCN, ATG7, TRAF3IP2, PLD4, RC3H1, FASLG, C3, CD247, CD40, EP300, HLA-A,
IL2RA, IRF7, LTA, POLB, RXRA, TYK2, MTA2, RASSF5, MIR196A2, IL23R, NCF2, HLA-B, CD80, ITGAX, BACH2, ELF1, WDFY4, HLA-DMB, HLA-DQB2, JAK2, MICB, MSH5, PRKCD, SYT1, TNXB,
GTF2IRD1, TNPO3, IL19, TMEM39A, LBH, ARID5B, LRRK2, SERPING1, CYP21A2, GRB2, ITPR3, AFF1, SKIC2, TNFSF15, APOM, TASL, GLT1D1, XKR6, CASP10, DAG1, ENG, ERBB2, HLA-DQA2, HLA-DRA, IL12RB2,
SMAD3, NFKBIL1, NOTCH4, PNP, PEPD, PTPN11, ATXN2, PRRC2A, MFHAS1, SMG7, HCP5, NMNAT2, ATG16L1, DRAM1, BTNL2, COG6, MPIG6B, SLC5A11, LRRC18, NAT2, ABCF1, ACR, ADCY7, ALB, APOH,
ARHGAP4, ATP6V1G2, BCL2, BTK, C8A, CALR, CD19, MS4A1, CD28, SCARB1, CD70, CDKN1B, CFTR, LYST, CR1, CREBL2, CREM, CSNK2B, DGKQ, DARS1, ACE, DECR1, DNMT1, EPHB2, ESR1,
F3, FCGR3A, MTOR, FUT2, GABBR1, GALC, GEM, GPR19, GPR35, NR3C1, HIP1, HLA-DPB1, HLA-DQB1, HLA-DRB9, HLA-G, HLA-L, HMGB1, ICA1, ICAM3, IRF8, IFN1@, IFNA1, IFNA13, IFNG, IL1A,
IL1B, IL1RN, IL2, CXCL8, IL17A, IL18, CXCL10, ISG20, ITGAL, KIR3DL1, KIT, LAMC2, LCP1, LEP, LPP, MBL2, MGAT5, MIF, MMP9, NOS3, NOTCH2, PBX2, PLAT, PLCL1, PLD2,
PRKG1, MAPK1, PRSS1, PVT1, RAB4A, RAD51B, RNF5, RPS20, ATXN1, CCL2, SLC12A1, SMPD1, SPINK1, SRI, TRIM21, SSB, STAT1, STAT3, SUOX, TCF19, TCP11, TRBV20OR9-2, TGFB1, TLR4, TNF,
TNFRSF1B, TPP2, VDR, VEGFA, ZNF76, ZSCAN26, EVI5, ST8SIA4, BAG6, GPANK1, NELFE, KMT2D, CDR3, H2BC15, DDO, BARX2, TNFSF13, ADAM15, IL18RAP, WHR1, SKAP2, KALRN, HCG9, CEPT1, ANP32B,
TSBP1, TNFSF13B, MASP2, EHMT2, BTG3, TRIM31, BTN2A1, ATXN2L, CTRC, IKZF2, KDM4B, FNBP1, ADGRL2, ANKS1A, CRB1, CFAP263, POLR1H, IL22, MBL3P, FOXP3, NIN, IGF2-AS, TIMMDC1, TLR8, TAOK3,
DDX41, IL23A, CDHR5, TLR9, KRT20, AHI1, NADSYN1, RNPC3, CARMIL1, CAMK1D, ZMIZ1, PRR12, TRAPPC11, GPSM3, ERAP2, CARD9, ZSCAN31, SMYD3, ILRUN, PAPOLG, ABHD8, CENPU, ANKRD55, SCUBE1, RNF39,
SLC44A4, VWA7, LY6G6C, OR5V1, OR12D3, FAM167A-AS1, ATRIP, MIEN1, PGBD1, NKD1, AP5B1, ANKRD30A, ANKRD44, AHNAK2, C1QTNF6, FCRL3, TNFRSF13C, SPPL3, PUSL1, RBM45, MUCL3, ZFP90, PSORS1C1, PPP1R18, SCAMP5,
SPRED2, SAMD9L, ARMC3, RTKN2, TSLIG3B, LINC01845, TPI1P2, FAM86B3P, LURAP1L, ZKSCAN4, SBK1, SFTA2, MUC21, C1orf141, REL-DT, LINC00243, TRIM26BP, MIR146A, MIR155, MIR21, HCG18, HCG17, CARINH, STX17-AS1, OR14J1,
HNRNPA1P1, INS-IGF2, WAKMAR2, AP4B1-AS1, LINC01088, MIR210HG, LINC01511, MSH5-SAPCD1, IFNG-AS1, LINC01250, IL12A-AS1, TSBP1-AS1, LINC00993, EHMT2-AS1, RNU4-36P

Score below 0.1, mostly text-mined (1465):
KLK3, CD27, CD44, F5, GSTT1, IL9, ABCB1, PON1, CCL5, SLAMF1, CXCL13, BCR, CXCR5, CAMK4, CD14, CD22, CD38, DNMT3A, EZH2, F2, FLI1, HLA-C, IFNB1, ITGB2, MTHFR,
SERPINE1, TP53BP1, SH2B2, IL37, HPGDS, FAM167A, AQP4, CD69, CXCR3, GSTM1, CFH, HRES1, HSPA4, ICAM1, KIR3DL2, SH2D1A, MFGE8, MPO, P2RX7, PTPA, CXCL12, SOAT1, TAP2, TLR2, TLR3,
TPMT, TRAF1, CXCR4, APOL1, ADIPOQ, AIM2, CD274, ICOS, MAVS, LSM2, NLRP3, AGT, ANXA1, APOE, TNFRSF17, CCR5, FCN2, GRIN2A, HSPA1A, HSP90AA1, IFI16, IGHG3, KIR2DS1, LY9, MEFV,
NFKB1, PPP2CA, PRKCB, PTX3, REN, SNCA, SNRNP70, TNFRSF1A, TP53, TPO, VCAM1, SOCS1, MBD2, IFI44L, PADI4, HAVCR1, TBX21, CD244, MYDGF, IL33, SLAMF6, HT, IFNL1, MIR125A, WG,
CD24, ACTB, ADA, AHR, ANXA6, B2M, BDNF, CD86, CD72, CCR7, CSF2, CST3, CYP1A1, CYP2B6, CYP2D6, FCGR1A, FLII, FOS, GATA3, GPI, GTF2I, GZMB, HSPA1B, IL15, IL16,
IRF1, JUN, LCN2, LGALS3, LY6E, MBP, CD46, OCA2, PECAM1, PIK3CD, PSMA5, RFX1, RPL17, S100B, SELE, SELL, SRSF1, SOD1, TAP1, TG, TNFRSF4, XRCC1, ARHGEF5, TAM, H4C9,
H4C1, H4C4, H4C6, H4C12, H4C11, H4C3, H4C8, H4C2, H4C5, H4C13, H4C14, MAP4K3, TIMELESS, FCGR2C, SPATA2, AP5Z1, HDAC6, LILRB1, SIRT1, ENAH, IGAN1, HAVCR2, IL17F, H4C16, H4C15,
MICA, RPL17-C18orf32, ADAR, AKT1, AMH, C1QC, CAMP, CASP8, ATN1, EGR2, FOXO1, GAS6, CBLIF, GRN, GSTP1, HLA-DMA, IFIT1, IFNAR1, IFNAR2, IL10RA, IL12A, IRF3, RPSA, LGALS9, CD180,
MDM2, CIITA, MNAT1, TNFRSF11B, PBX1, PCNA, SERPINA1, PIK3CA, PIK3CB, PIK3CG, PLG, PSMD7, S100A9, SDC1, SELP, SIGLEC1, SYK, VWF, ZAP70, TP63, TNFRSF6B, MBD4, ARHGEF2, ISG15, HDAC9,
RABEPK, LANCL1, EBNA1BP2, NLRP1, KLRK1, SAMHD1, IL17D, TREM1, SLAMF7, GAS5, NOD2, UBASH3B, IL27, ARMH1, MIR142, MIR150, MIR326, KIR2DS2, KLRC4-KLRK1, LOC102723407, LOC102724971, H3P28, PARP1, APCS, APOA1,
BCHE, CASP1, CASP3, RUNX1, TNFRSF8, CD48, CDKN2A, CDR1, CCR6, COX8A, CREB1, CSF1, CTNNB1, CYP21A1P, DNMT3B, ARID3A, EFNA2, EGFR, EGR3, ELK3, EPHB1, ESR2, FCER1G, FOSB, IFI6,
XRCC6, GCHFR, GCK, HGF, HIF1A, HLA-DOA, HLA-DRB5, HNRNPC, HP, HSPA2, IFIT3, IFNA2, IFNA17, IFNGR1, IL4R, IL6R, IL13, ITPA, JUND, KLRC1, KLRC2, LAIR1, LDLR, LEPR, LGALS1,
LGALS3BP, MRC1, MX1, NFKBIA, OAZ1, SERPINB2, PRF1, PLAAT4, REL, RELA, S100A8, SERPINB3, CCL3L1, SLC6A2, SLC22A4, SNRPA, STAT5A, STAT5B, TGFB3, TPI1, HSP90B1, TRAF6, TNFSF11, OASL, TNFSF12,
TNFSF10, IL18R1, CDK5R1, MTMR3, SOCS3, PDLIM7, HNRNPDL, EBI3, SEMA3A, LILRA3, PSIP1, RIGI, IGHV3-52, F11R, GDE1, UBASH3A, PELI1, AICDA, HAMP, CXCL16, SIGIRR, ROBO3, GORASP1, WNK1, GGCT,
PDCD1LG2, CFHR5, MAP1LC3B, ELOF1, CDCA5, CGAS, EMB, SLCO6A1, BTLA, CLEC4C, IFNL3, STING1, GSTK1, MIR34A, KIR2DL5B, PSS, C4B_2, UPK3B, ABCA1, ACACA, ACP5, ADAM10, ADM, AGER, AGTR1,
ABCD1, BIN1, AIRE, AR, ARR3, BCL6, TSPO, C5, CALM1, CALM2, CALM3, CAST, CASR, CD1D, CD4, CD33, ENTPD1, CD74, CD52, CEBPB, CECR, CLTA, CCR1, CCR4, CREBBP,
CXADR, CYP2C19, CYP2E1, CYP3A5, TSC22D3, E2F1, EDN1, EIF4E, EIF4EBP1, ELANE, ENO1, EPO, ERN1, F2R, F2RL1, FN1, GABPA, GNAO1, H1-0, CFHR1, HLA-DRB3, HLA-DRB4, HMOX1, HRAS, HSP90AB1,
HTR1A, IFI27, IFNGR2, IGF1, IL7R, CXCR2, IL10RB, TNFRSF9, ITGB1, KDR, KIR2DL1, KIR2DL2, KIR2DL3, KLRD1, KRAS, LAG3, LGALS8, LPA, MDK, CXCL9, MMP2, MPL, MT1G, MTR, MYD88,
NCAM1, NFATC2, NFE2L2, NGF, NHS, GNE, NOS2, NOTCH1, P2RY1, P2RY2, PF4, PGF, PLA2G1B, PON3, POU4F1, PPARD, PRKAR1A, PRKCA, EIF2AK2, MASP1, PTEN, PTPN2, PTPN6, RAG2, RFC1,
RNASE2, RPS19, S100A10, S100A12, CCL3, CX3CL1, SLC6A4, SLC11A1, SLC19A1, SNRPB, SNRPC, SOD2, SP1, SPG7, STAT2, ADAM17, ZEB1, TGFB2, THBS1, TIMP1, TRAF2, TRPC6, TRPM2, VIP, VPREB1,
WIPF1, XRCC3, MANF, LAP, SHOC2, CHAF1B, NR0B2, SEMA7A, TNFRSF25, RIPK1, TNFSF9, TNFRSF14, CD84, NR1I2, IER3, XPR1, IL32, CD163, CNOT8, ROCK2, IKBKE, BMS1, NR1I3, NR1H4, CHAF1A,
TRAP1, G3BP1, TRIM13, LILRB2, MERTK, TRIM38, IFI44, CFHR3, LILRB4, IL24, RIPK3, CORO1A, MAP4K1, PLA2R1, DKK1, ZNF423, KDM6B, TBC1D9, ICOSLG, SEC14L2, SMUG1, SS18L1, SGSM3, CNOT7, ERVW-1,
IL20, RMDN1, CRBN, KLF13, CYCS, RMDN3, FBXW7, GIMAP5, SYBU, ATF7IP, RETN, IFNK, SLC12A9, KIR2DL5A, ERVK-6, VSIR, SLC39A8, IL25, SLC52A2, CD276, SRCIN1, NT5C1A, ATG16L2, PRRT2, DBA2,
TIRAP, ZPBP2, PWAR1, IL34, RMDN2, MDGA2, IFNLR1, HFM1, SLEH1, NEAT1, VGLL3, LBX1-AS1, SLEB4, MIR126, MIR148A, MIR15B, MIR181A2, MIR19B1, MIR20A, MIR200A, MIR22, MIR223, MIR29B1, MIR29B2, MIR31,
MIR17HG, TNFSF12-TNFSF13, MIR302D, DEFA1A3, MIR483, CXADRP1, MIR663A, POTEF, CCR2, ERVK-20, LOC107987479, NAT1, ABCA2, ABL1, ACHE, ACP1, ACP3, ACTN4, ADARB1, ADD2, ADRB3, AGTR2, AHCY, ALOX5AP, AMELX,
AMPD2, ANXA2, ANXA5, APOA4, APOB, APRT, ABCC6, ARHGDIB, ARSA, ARSF, ASS1, SERPINC1, ATF3, ATM, AXL, BAX, BCKDHB, BCYRN1, BGLAP, BGN, BID, BMPR2, DST, BSG, BST2,
KLF5, BTF3P11, C5AR1, C6, CALCR, CAPG, CASP6, CASP9, RUNX2, RUNX1T1, CBL, CBLB, KRIT1, CCND3, FLVCR2, CCT6A, CD2, CD3E, CD5L, CD8A, CD8B, CD34, CD36, CD58, CD63,
CD79B, CDA, CDK1, CDH13, CDK6, CDKN1C, CDKN2C, CETP, CTSC, CGB3, AKR1C4, CHRM3, CISH, CLIC2, CMKLR1, ABCC2, CNN3, CNR2, COL11A2, COMT, CP, ATF6B, CRH, CRK, CRYGC,
CRYGD, MAPK14, CSF3, CSF3R, CTBP2, CTRL, CTSB, CTSE, CTSK, CTSS, CX3CR1, CYBA, ADAM3A, CYP19A1, CYP24A1, DDT, DDX6, DHX9, DEFA1, DEFA3, DEFB1, DEFB4A, DHFR, DLAT, DMBT1,
DNM1, DNTT, DXO, DPP4, DTX1, DUSP4, DUT, E2F2, EBF1, TYMP, S1PR1, EDNRA, EEF1A2, EFNA5, EIF4EBP2, EIF4G1, SERPINB1, ELAVL2, ELAVL1, ELF4, ELK1, MARK2, EMP1, EPHA3, EPHX1,
EPHX2, ERCC2, ERG, ERV3-1, ETS2, EVPL, F8, F10, F12, ACSL4, PTK2B, FANCB, FAP, FCAR, FCER1A, FCGRT, FEN1, FGF2, FH, FOXC1, FOXJ1, FOXO3, FLNB, FLT1, FLT3,
FLT3LG, FMR1, FPR1, FYN, GABRP, GAPDH, GBP2, GC, GCG, GFI1, GLO1, GPER1, GPT, GPX4, GRIN2B, GSN, GSTM2, MSH6, H2AX, H2BC5, HCFC1, HCLS1, HCRT, HDAC1, HELLS,
HLA-DPA1, HLA-DPB2, HLA-H, HLX, HMGN1, HMGN2, HNRNPD, HPRT1, AGFG1, HES1, HSD11B1, HSPA1L, HSPA5, HSPB1, HSPB2, HSPD1, HSPE1, HSPG2, ICAM4, CFI, IFNA5, IFNR, IGBP1, IGF1R, IGFALS,
IGFBP3, CCN1, JCHAIN, IGKV@, IGLV@, IL1R1, IL1RAP, IL5, IL7, IL12RB1, IDO1, INSRR, IRAK2, IRF2, IRF4, IRF6, ITGA2, ITGAE, ITGB3, KCNA3, KIF5A, KIR2DL4, KIR2DS3, KIR2DS5, KLK1,
KLRB1, KNG1, KRT1, KRT8, L1CAM, AFF3, LAIR2, LAMC1, STMN1, LCK, LCP2, LCT, LIG4, LMNA, LTK, LUM, LYZ, SMAD7, MAGEB2, MBNL1, MCL1, MEF2A, MEF2D, MFAP1, KMT2A,
FOXO4, MMP1, MMP3, MMP7, MMP11, MMP12, MOG, MPP1, MRE11, ABCC1, MSN, MT1A, MT1B, MT1E, MT1F, MT1H, MT1JP, MT1M, MT1L, MT1X, MT2A, MT-ATP6, MT-CO1, MTNR1A, MTRR,
MTX1, GADD45B, MYO9B, NBN, NUCLEOLIN, NDUFS4, SEPTIN2, NEDD9, NEU1, NF1, NFIL3, NOS1, NPY, NPPA, NT5E, NTRK1, NUP98, OAS1, OAS2, OGG1, CLDN11, OXA1L, P2RX1, P2RX3, P2RX4,
P2RX5, P4HB, FURIN, PAH, PAK3, REG3A, PAPPA, PRKN, PAX5, PC, PCSK1, PDE3B, PDE7A, PDGFRA, PFDN5, PGK1, PGM1, SLC25A3, PIGF, PIK3C2A, PIM1, PIN1, PLA2G2A, PLSCR1, PLXNA2,
PML, PON2, POU2AF1, POU4F2, POU5F1, MED1, PPBP, PPIA, PRKAA1, PRKAA2, PRKAB1, PRKAR2B, PRKCQ, PRKDC, MAPK3, MAP2K1, PRLR, PROC, PRODH, PROS1, PRPS2, PRTN3, PSMB6, PSMB9, PSMD4,
PSMD9, PSMD12, PTGDS, PTGS1, PTK2, PTN, PVR, NECTIN2, MOK, RAD52, RAF1, RAG1, RASA1, RASGRF1, REG1A, RELB, RENBP, RET, TRIM27, RLN2, ABCE1, SNORA73A, RPLP0, RPS6, RPS27A,
RSU1, S100A1, SCO1, CCL4, CCL14, CCL17, CCL19, CCL20, CCL21, XCL1, SDC2, SET, SRSF5, SFTPD, SGK1, SH3BP2, SHBG, SKP2, SLC1A5, SLC1A7, SLC2A1, SLC2A4, SLC4A1, SLC6A8, SLC8A1,
SLC22A2, SMN1, SMN2, SMS, FSCN1, SNRPN, SOS1, SPI1, SPN, SPTAN1, SRP19, SRP54, SSRP1, STAT6, SUV39H1, TAGLN, TMBIM6, TGM2, THAS, THBD, THM, THY1, TIMP3, ICAM5, TOP1,
CRISP2, TXNRD1, TYMS, TYR, TYROBP, TYRP1, UCHL1, UCP2, SCGB1A1, UMOD, USF1, UVRAG, VHL, EZR, VIM, VTN, XIST, XRCC4, XRCC5, YY1, YWHAB, YWHAZ, MZF1, LAPTM5, IL1R2,
USP7, DDX39B, LST1, AIMP2, PDHX, SMC1A, TMEM187, EOMES, H2BC8, H2BC7, H2BC6, H2BC10, H2BC4, H2BC17, PLA2G6, TAGLN2, RECK, DHX16, PIK3R3, API5, FCN3, SCARF1, USO1, HSD17B6, AOC3,
EIF3C, DGAT1, ABCC3, MBTPS1, TNFSF14, RIPK2, SIGLEC5, TNFRSF18, TNFRSF10C, TNFRSF10B, HESX1, SOCS2, PROM1, KAT2B, ASAP2, SQSTM1, EIF2B5, SNURF, H2BC11, HSPB3, SEMA5A, PRC1, SLC7A7, P2RX6, ATG12,
OSMR, DEDD, FCMR, PTTG1, MSC, AIMP1, STK17A, MED14, CD83, KLF4, LONP1, GRAP2, NCR2, NCR1, GSTO1, EIF2AK3, TBPL1, RAB3D, MACROH2A1, CCL4L2, IER2, KLK4, DCAF1, SETD1A, RASSF2,
RAPGEF5, ZEB2, FCHSD2, DDX46, RABGAP1L, SCO2, BCL2L11, NR1H3, PTPRU, CEBPZ, PSME3, DDX39A, KLRG1, TRIB1, CDK2AP2, STUB1, MAEA, TRIM22, IRF9, NXF1, ZNRD2, RNASEH2A, PROCR, AHSA1, CELF2,
DCTN6, B3GNT2, CCR9, POLR1G, CFHR4, C1QL1, MRPS30, JTB, PAPOLA, SUB1, YWHAQ, TMED10, SDS, LILRA1, LILRA2, PIM2, ADAMTS13, HNRNPUL1, RPP14, SLC7A9, FSTL1, TREX2, POLG2, PADI2, PTGDR2,
PDAP1, TUSC2, SYNPO, PUF60, ATF6, P2RX2, CIC, MPRIP, PHLDB1, NBEAL2, COTL1, KCNH4, BRD4, SEC61G, MTREX, CABIN1, FLRT2, SPDEF, PRDX5, RNF19A, CNTNAP2, POLDIP2, ARL5A, PHGDH, ERAL1,
EHF, FGF22, LAT, DKK3, IL17B, PDCD4, CNTN6, ADAMDEC1, RBMX, IGHV3OR16-7, IGHV4-34, IGHV3-69-1, IGHV3-7, DLL1, IGKV3-20, CCDC22, LAMTOR2, SETD2, PYCARD, TBK1, HILPDA, DUOX2, ASAP1, CLEC4A, IBD5,
EXOSC3, TMED7, GAL, EGFL7, MZB1, NT5C3A, C1RL, TNFRSF12A, WNT16, NCKIPSD, RTRAF, SF3B6, ACSL5, LRP1B, GPR84, DUOX1, RIPK4, TERF2IP, DDIT4, XAF1, DUSP23, SLC52A1, TRIM68, RBM23, MTPAP,
ARL8B, RAVER2, NUDT15, DDX19A, LARP6, IMPACT, SIRPG, CHST12, NLRP2, WDR11, RNF114, ALG1, CCL28, SPHK2, BDH2, DUSP22, ACKR3, SLURP1, ABHD6, SCYL1, KIDINS220, PDP2, MRTFA, NLRC4, HIVEP3,
RFH1, HRH4, ANO3, ARHGEF28, CLEC7A, EBF2, SLEB3, VKORC1, AHNAK, RNF128, MUL1, TIPE2, DHX40, VTCN1, ZNF419, FBXO31, CAMKMT, SCD5, NAA25, ZC3H12A, ULBP2, TSGA10, COL18A1, RSPH6A, UNC93B1,
DOCK8, SH3BGRL3, RPAIN, IL38, SPZ1, TRIM63, TUBA1C, BAGE3, SIGLEC12, CREB3L1, RNF185, DNER, MUC16, ORMDL3, BMS1P20, CTHRC1, IL22RA2, LRG1, EARS2, H3C14, KCNH8, DOCK11, NEK7, OR2AG1, ZNF688,
TMC8, PLB1, ZSWIM2, CBLL2, SLEN1, SLEN2, MLKL, CRYGEP, CENPV, TIGIT, TRIM39-RPP21, PRSS55, PCSK9, SGMS1, SLEN3, MILR1, LAMA1, ZSCAN1, KLK9, RSPO1, TREML4, TMED10P1, H3C15, TSPAN33, AGBL3,
FCRL6, IRGM, H3P44, LINC01193, LCE3B, LCE3C, TICAM2, ENHO, USP17L2, MALAT1, IL31, SUMO4, CCL4L1, USP17L9P, MIR145, MIR152, MIR17, MIR183, MIR196A1, MIR198, MIR203A, MIR210, MIR221, MIR224, MIR23B,
MIR27A, MIR30A, MIR34B, MIR34C, MIR93, MIR98, EIF2AK4, NBDY, MIR448, HNP1, MIR451A, MIR410, MIR525, MIR499A, POU5F1P3, SLED1, MT1IP, POU5F1P4, UCA1, H3C13, SNORA12, MIR551B, MIR621, MIR629, MIR633,
MIR654, DEFA1B, USP17L24, USP17L25, USP17L26, USP17L27, USP17L28, USP17L29, USP17L30, SIGLEC14, HOTAIR, MIR873, MIR939, C20orf181, TTC34, DEFB4B, H3C9P, MIR1279, TMED7-TICAM2, MIR3074, MIR3148, IGLL5, LINC01672, CASP12, LINC00513,
P2RX5-TAX1BP3, ERVK-15, ERVW-4, MIR5100, MIR5003, THRIL, LOC102723971, APOA1-AS, PERCC1, LOC110806262, LINC02605, H3P8, H3P23, H3P47, H3P10

Disease: Lupus Erythematosus, Systemic
UMLS: C0024141
